Organism: Sus scrofa
Source: Gene Ontology annotations
Aspect: biological process
Evidence codes: IEA electronic annotation

Genes annotated directly (3):
- KCNA1 (potassium voltage-gated channel subfamily A member 1): involved in, IEA
- SCN11A (sodium voltage-gated channel alpha subunit 11): involved in, IEA
- TMEM120A (transmembrane protein 120A): involved in, IEA

GO term: detection of mechanical stimulus involved in sensory perception of pain
The series of events involved in the perception of pain in which a mechanical stimulus is received and converted into a molecular signal.
Identifier: GO:0050966
Synonyms: perception of pain, detection of mechanical stimulus; perception of pain, sensory detection of mechanical stimulus; perception of pain, sensory transduction of mechanical stimulus; sensory detection of mechanical stimulus during perception of pain; sensory transduction of mechanical stimulus during perception of pain
Parent terms: is a detection of mechanical stimulus involved in sensory perception; part of sensory perception of pain
